Organism: Rattus norvegicus
Source: Gene Ontology annotations
Aspect: biological process
Evidence codes: IEA electronic annotation; ISO sequence orthology

Genes annotated directly (5):
- Fas (Fas cell surface death receptor): acts upstream of or within, ISO
- Ikzf1 (IKAROS family zinc finger 1): involved in, IEA
- Ikzf3 (IKAROS family zinc finger 3): involved in, IEA; ISO
- Ndfip1 (Nedd4 family interacting protein 1): acts upstream of or within, ISO
- Rnf41 (ring finger protein 41): acts upstream of or within, ISO

Further genes annotated to more specific terms (205):
4930438A08Rikl, Abl1, Ada, Adam8, Adrm1, Ambra1, Anxa1, Ap3b1, Ap3d1, Ascl2, Atp11c, Axl, Bad, Bcl6, Bmp4, Braf, Brd2, Brd4, Btn2a2, Card11, Carmil2, Cbfb, Ccl19, Ccr2, Cd1d1,
Cd24, Cd27, Cd28, Cd44, Cd46, Cd69, Cd74, Cd83, Cdkn2a, Clptm1, Crtam, Ctla4, Cyld, Cyp26b1, Ddrgk1, Dicer1, Drosha, Dtx1, Dusp10, Egr3, Ep300, Erbb2, Fanca, Fancd2, Fbxo7,
Fgl2, Flt3, Flt3lg, Foxj1, Foxn1, Foxo3, Foxp3, Gas6, Gata3, Gimap5, Gli3, Gpr65, Hlx, Hmgb1, Hmgb3, Hspb1, Id2, Ifnb1, Ifnl1, Ihh, Il10, Il12a, Il15, Il15ra, Il18,
Il1rl2, Il2, Il21, Il23a, Il27, Il2ra, Il2rg, Il36b, Il4, Il4i1, Il4r, Il6, Il7, Il7r, Inpp5d, Irf1, Jak3, Kat2a, Kat5, Kcnk18, Klhl25, Lag3, Lao1, Lck, Lef1,
Lgals1, Lgals5, Lilrb4, LOC134485743, Loxl3, Malt1, Mdk, Mettl3, Mir150, Mir21, Mir214, Mir301a, Mir30b, Mir326, Mmp14, Nckap1l, Nfam1, Nfkbid, Nfkbiz, Nkap, Nlrp3, Nrarp, Opa1, Pcid2, Pck1,
Pf4, Pglyrp1, Pglyrp2, Pglyrp3, Pglyrp4, Pik3r6, Pnp, Ppp2r3c, Prdm1, Prdx2, Prkcz, Prkdc, Ptpn2, Ptpn6, Ptprc, Rag1, Rag2, Rara, Rasgrp1, Rc3h1, Rc3h2, Rhoa, Rhoh, Ripk2, Rorc,
RT1-Ba, RT1-Da, RT1-Db1, RT1-DMa, RT1-DOa, RT1-M3-1, Runx1, Runx3, Sart1, Sash3, Sfrp1, Sh2b3, Sh3rf1, Shb, Shh, Slamf8, Slc46a2, Slc4a2, Smad7, Socs1, Socs5, Sos1, Sos2, Sox12, Sox13,
Sox4, Spi1, Stat5a, Stat5b, Syk, Tbx21, Tcf7, Tgfb1, Tgfbr2, Tlr9, Tmem131l, Tnfsf18, Tnfsf4, Tnfsf9, Tox, Vnn1, Vsir, Xbp1, Xrcc6, Zap70, Zbtb1, Zbtb16, Zbtb7b, Zc3h12a, Zc3h8,
Zeb1, Zfp36l1, Zfp36l2, Zfp683, Zmiz1

GO term: regulation of lymphocyte differentiation
Any process that modulates the frequency, rate or extent of lymphocyte differentiation.
Identifier: GO:0045619
Parent terms: is a regulation of lymphocyte activation; is a regulation of leukocyte differentiation
Regulates: regulates lymphocyte differentiation
Child terms with annotated genes: regulation of natural killer cell differentiation (19); regulation of B cell differentiation (35); regulation of T cell differentiation (173); negative regulation of lymphocyte differentiation (67); positive regulation of lymphocyte differentiation (124)
